Factor: ARRB1 (arrestin beta 1) (part 2 of 3)
Species: Homo sapiens
Database: GTRD 20.06
Method: at least one ChIP-seq meta-cluster of the factor in the promoter, -1000 to +100 bp from the transcription start site

Bound genes, continued:
ENSG00000260778, ENSG00000260806, ENSG00000260927, ENSG00000261067, ENSG00000261071, ENSG00000261220, ENSG00000261265, ENSG00000261420, ENSG00000261423, ENSG00000261427, ENSG00000261431, ENSG00000261485, ENSG00000261553, ENSG00000261606, ENSG00000261717, ENSG00000261810, ENSG00000261832, ENSG00000262099, ENSG00000262660, ENSG00000262879, ENSG00000263252, ENSG00000263293, ENSG00000263307, ENSG00000263809, ENSG00000263884,
ENSG00000263963, ENSG00000264834, ENSG00000264845, ENSG00000264914, ENSG00000265257, ENSG00000265342, ENSG00000266013, ENSG00000266202, ENSG00000266904, ENSG00000267088, ENSG00000267140, ENSG00000267173, ENSG00000267179, ENSG00000267188, ENSG00000267261, ENSG00000267475, ENSG00000267552, ENSG00000267640, ENSG00000267751, ENSG00000267764, ENSG00000268061, ENSG00000268133, ENSG00000268173, ENSG00000268266, ENSG00000268364,
ENSG00000268400, ENSG00000268784, ENSG00000268858, ENSG00000268869, ENSG00000268870, ENSG00000269107, ENSG00000269388, ENSG00000269533, ENSG00000269749, ENSG00000269921, ENSG00000270024, ENSG00000270136, ENSG00000270177, ENSG00000270269, ENSG00000270316, ENSG00000270330, ENSG00000270604, ENSG00000270876, ENSG00000270982, ENSG00000271040, ENSG00000271099, ENSG00000271380, ENSG00000271538, ENSG00000271741, ENSG00000271784,
ENSG00000271853, ENSG00000271855, ENSG00000271918, ENSG00000271991, ENSG00000272081, ENSG00000272086, ENSG00000272104, ENSG00000272146, ENSG00000272172, ENSG00000272192, ENSG00000272205, ENSG00000272259, ENSG00000272410, ENSG00000272525, ENSG00000272556, ENSG00000272617, ENSG00000272645, ENSG00000272647, ENSG00000272657, ENSG00000272662, ENSG00000272663, ENSG00000272677, ENSG00000272679, ENSG00000272693, ENSG00000272721,
ENSG00000272734, ENSG00000272741, ENSG00000272752, ENSG00000272762, ENSG00000272772, ENSG00000272822, ENSG00000272869, ENSG00000272888, ENSG00000272916, ENSG00000272933, ENSG00000272980, ENSG00000273015, ENSG00000273129, ENSG00000273154, ENSG00000273184, ENSG00000273217, ENSG00000273297, ENSG00000273299, ENSG00000273345, ENSG00000273432, ENSG00000274322, ENSG00000274430, ENSG00000274605, ENSG00000274760, ENSG00000275198,
ENSG00000275294, ENSG00000275406, ENSG00000275674, ENSG00000276089, ENSG00000276116, ENSG00000276784, ENSG00000276958, ENSG00000277108, ENSG00000277460, ENSG00000277511, ENSG00000277602, ENSG00000277830, ENSG00000277922, ENSG00000278013, ENSG00000278050, ENSG00000278144, ENSG00000278773, ENSG00000278966, ENSG00000279048, ENSG00000279114, ENSG00000279123, ENSG00000279140, ENSG00000279257, ENSG00000279259, ENSG00000279283,
ENSG00000279326, ENSG00000279366, ENSG00000279584, ENSG00000279602, ENSG00000279613, ENSG00000279641, ENSG00000279673, ENSG00000279691, ENSG00000279724, ENSG00000279799, ENSG00000279809, ENSG00000279821, ENSG00000279840, ENSG00000279865, ENSG00000279879, ENSG00000279901, ENSG00000279988, ENSG00000280032, ENSG00000280186, ENSG00000280219, ENSG00000280240, ENSG00000280277, ENSG00000280331, ENSG00000280367, ENSG00000280426,
ENSG00000280440, ENSG00000280571, ENSG00000280607, ENSG00000280987, ENSG00000281010, ENSG00000281039, ENSG00000281311, ENSG00000281501, ENSG00000281676, ENSG00000282501, ENSG00000282527, ENSG00000282682, ENSG00000282827, ENSG00000282922, ENSG00000282995, ENSG00000282996, ENSG00000283023, ENSG00000283108, ENSG00000283189, ENSG00000283201, ENSG00000283208, ENSG00000283234, ENSG00000283549, ENSG00000283563, ENSG00000283580,
ENSG00000283590, ENTPD1-AS1, ENTPD3-AS1, ENTPD4, ENTPD6, ENTREP3, ENY2, EOLA2, EOLA2-DT, EP400, EP400P1, EPC1, EPC1-AS1, EPG5, EPHA6, EPHB2, EPHB6, EPHX2, EPM2AIP1, EPN1, EPN2, EPN3, EPRS1, EPS15, EPS15L1,
EPS8, ERAL1, ERAP1, ERBB2, ERCC1, ERCC5, ERCC6, ERCC6L2, ERCC6L2-AS1, ERG28, ERGIC1, ERI1, ERI2, ERLEC1, ERLIN1, ERLIN2, ERMAP, ERMARD, ERMP1, ERN1, ERO1A, ERO1B, ERP44, ERRFI1, ERVK3-1,
ESCO1, ESCO2, ESD, ESF1, ESYT1, ETF1, ETFDH, ETNK1, ETNK1-DT, ETV3, ETV4, ETV5, EVPL, EWSR1, EXD2, EXO1, EXO5, EXOC1, EXOC2, EXOC5, EXOC7, EXOC8, EXOG, EXOSC3, EXOSC6,
EXOSC8, EXOSC9, EXT2, EXTL2, EXTL3, EYA3, EZH1, EZR, F2RL1, F3, F5, F8, FAAH, FAAH2, FAAP20, FABP5P3, FADS1, FADS2, FAF1, FAHD1, FALEC, FAM107B, FAM111A, FAM114A2, FAM117B,
FAM133B, FAM133GP, FAM13A, FAM13C, FAM149B1, FAM151B, FAM151B-DT, FAM162A, FAM168A, FAM168B, FAM174A, FAM174A-DT, FAM180A, FAM185A, FAM187A, FAM199X, FAM204A, FAM216A, FAM217B, FAM218A, FAM219A, FAM21EP, FAM220A, FAM221A, FAM222B,
FAM227B, FAM228B, FAM229B, FAM24B, FAM3C, FAM43A, FAM47E, FAM76A, FAM76B, FAM86HP, FAM8A1, FAM91A1, FAM99B, FAN1, FANCA, FANCD2, FANCE, FANCG, FANCL, FANCM, FAR2, FARS2, FARS2-AS1, FARSA, FASTK,
FASTKD1, FASTKD2, FASTKD3, FASTKD4, FASTKD5, FAU, FAUP4, FBF1, FBL, FBRS, FBXL12, FBXL13, FBXL14, FBXL16, FBXL17, FBXL5, FBXL9P, FBXO15, FBXO21, FBXO22, FBXO25, FBXO28, FBXO31, FBXO33, FBXO34,
FBXO34-AS1, FBXO38, FBXO4, FBXO42, FBXO45, FBXO46, FBXO7, FBXW11, FBXW2, FBXW8, FBXW9, FCF1, FCGRT, FCHO2, FCSK, FDFT1, FDPS, FDXACB1, FECH, FEM1B, FEM1C, FER, FER1L4, FERMT2, FERRY3,
FGD4, FGD6, FGFR1, FGFR1OP2, FGFR4, FGGY, FHIP1B, FHL1P1, FIBP, FIGNL1, FIRRM, FIS1, FITM2, FIZ1, FKBP10, FKBP15, FKBP1A, FKBP3, FKBP4, FKBP5, FKBP7, FKTN, FKTN-AS1, FLJ30679, FLNC-AS1,
FLT3, FLVCR2, FLYWCH1, FLYWCH2, FMC1, FMC1-LUC7L2, FNBP4, FNDC3B, FNIP1, FNTA, FNTB, FOCAD-AS1, FOLH1, FOSL2, FOXA3, FOXI3, FOXJ3, FOXK2, FOXN3, FOXN3-AS1, FOXO3, FOXRED2, FRA10AC1, FRAT1, FRAT2,
FRG1, FRG1-DT, FRG1CP, FRG1HP, FRMD4B, FRS2, FRS3, FSCN2, FSD1L, FSIP1, FST, FTCDNL1, FTO, FTX, FUBP1, FUCA1, FUNDC2, FUS, FUT8, FXR1, FYTTD1, FZR1, G2E3, G3BP2, G6PC3,
G6PD, GABARAP, GABARAPL1, GABPA, GABPB1, GABPB2, GABRB3, GADD45A, GADD45G, GADD45GIP1, GAK, GAL3ST4, GALC, GALE, GALK2, GALNS, GALNT3, GALT, GAN, GANC, GAPVD1, GAR1, GAR1-DT, GAREM1, GARIN5A,
GARS1, GAS2, GAS2L1, GAS5, GASK1B, GASK1B-AS1, GATA2, GATA6-AS1, GATAD1, GATAD2A, GATB, GATC, GATM, GBA1, GCA, GCC2, GCC2-AS1, GCDH, GCFC2, GCLC, GCLM, GCN1, GCNT1, GDAP1, GDAP2,
GDF15, GDF5, GDF9, GDPD1, GEMIN2, GEMIN5, GEMIN6, GEMIN7, GET1, GET3, GET4, GFER, GFI1B, GFM1, GFM2, GFOD1, GFOD2, GFUS, GGA1, GGA2, GGCX, GGNBP2, GH2, GHITM, GHRHR,
GID4, GID8, GIGYF2, GIN1, GINM1, GINS1, GINS3, GIPC2, GK5, GLA, GLB1L, GLCCI1, GLCE, GLE1, GLG1, GLIPR1L2, GLIS3, GLO1, GLOD4, GLP2R, GLT8D2, GLUD1P3, GLYATL1-AS1, GM2A, GMCL1,
GMDS, GMDS-DT, GMEB2, GMNC, GMNN, GMPPA, GNA11, GNA13, GNAI2, GNAI3, GNAL, GNAQ, GNB1, GNB1-DT, GNB1L, GNE, GNL1, GNL2, GNL3, GNPDA2, GNPNAT1, GNPTG, GNRHR2, GNS, GOLGA1,
GOLGA4, GOLGA5, GOLGA7, GOLM2, GOLPH3, GON4L, GOPC, GORAB, GORAB-AS1, GORASP1, GORASP2, GOSR1, GOT1L1, GOT2, GOT2P3, GPAA1, GPALPP1, GPAM, GPATCH3, GPBP1, GPBP1L1, GPCPD1, GPHN, GPI, GPKOW,
GPN1, GPN2, GPN3, GPR146, GPR160, GPR176, GPR176-DT, GPRASP3, GPRC5A, GPRC5D-AS1, GPS2, GPSM3, GPX1, GRAMD1B, GRAMD1C, GRAMD2B, GRAP2, GRB2, GRB7, GREB1, GRIK4, GRIN2A, GRK2, GRK3, GRK3-AS1,
GRK4, GRK5, GRK6, GRPEL2, GRSF1, GSK3A, GSS, GSTA4, GSTCD, GSTP1, GSTZ1, GTF2B, GTF2E2, GTF2F2, GTF2H1, GTF2H3, GTF2H4, GTF2I, GTF2IP12, GTF2IRD1P1, GTF3A, GTF3C1, GTF3C2, GTF3C2-AS2, GTF3C3,
GTF3C5, GTF3C6, GTPBP3, GTPBP4, GTPBP6, GTPBP8, GTSE1, GTSE1-DT, GUCD1, GUCY1A2, GUCY1B1, GUF1, GUSB, GUSBP1, GUSBP11, GUSBP5, GVQW3, GXYLT1, GYG1, GZF1, H1-10, H1-2, H1-4, H1-9P, H2AC10P,
H2AC14, H2AC17, H2AC6, H2AC8, H2AX, H2AZ1, H2AZ2-DT, H2BC12, H2BC17, H2BC4, H2BC6, H3-3B, H3C1, H3C12, H4C1, H4C16, H4C2, H4C4, H4C5, H4C8, HACD3, HACE1, HACL1, HADH, HADHA,
HADHB, HAGH, HAGHL, HAMP, HARS1, HARS2, HASPIN, HAUS1, HAUS2, HAUS3, HAUS5, HAUS5-DT, HAUS6, HAUS8, HAX1, HBP1, HBS1L, HCFC1R1, HCFC2, HCG18, HCG27, HDAC2, HDAC4, HDAC4-AS1, HDGF,
HDHD2, HDLBP, HEATR1, HEATR5A, HEATR5A-DT, HEATR5B, HEBP1, HEBP2, HECTD1, HECTD3, HECTD4, HELB, HELQ, HEMK1, HEMK2, HENMT1, HERC2, HERC3, HERC5, HERPUD1, HESX1, HEXA, HEXA-AS1, HEXD, HIBADH,
HIBCH, HIF1A, HIF1A-AS3, HIGD1A, HIGD2A, HIGD2B, HILPDA, HILPDA-AS1, HINT1, HINT3, HIPK3, HIRA, HIRIP3, HIST1H3B, HIVEP1, HK1, HLA-F, HLCS, HLCS-AS1, HM13, HM13-AS1, HMBOX1, HMGA1, HMGB1, HMGB2,
HMGB3P22, HMGCL, HMGCR, HMGN2, HMGXB3, HMGXB4, HMMR, HMOX2, HNRNPA2B1, HNRNPAB, HNRNPD, HNRNPDL, HNRNPH2, HNRNPH3, HNRNPK, HNRNPM, HNRNPU, HNRNPUL1, HOMER1, HOMER2, HOOK1, HOOK3, HOXA4, HOXA6, HPCAL1,
HPDL, HPN, HPS3, HPS4, HPS5, HPS6, HRCT1, HS1BP3, HS3ST1, HSBP1, HSBP1L1, HSD11B1L, HSD17B1-AS1, HSD17B12, HSD17B14, HSD17B4, HSD17B6, HSF2, HSF2BP, HSP90AB1, HSP90B1, HSPA14, HSPA1A, HSPA1B, HSPA1L,
HSPA2, HSPA2-AS1, HSPA4, HSPA4L, HSPA9, HSPB9, HSPD1, HSPE1, HSPE1-MOB4, HSPH1, HTD2, HTR3A, HTR5A, HTR7P1, HUS1, HYCC1, HYCC2, HYKK, IARS1, IBA57, IBA57-DT, ICAM1, ICE1, ICE2, IDH1,
IDH3A, IDH3B, IDH3G, IDI1, IER2, IFI6, IFNAR1, IFNGR1, IFRD1, IFRD2, IFT122, IFT172, IFT20, IFT25, IFT38, IFT46, IFT54, IFT56, IFT57, IFT70A, IFT74, IFT74-AS1, IFT80, IFTAP, IGFBP3,
IGHMBP2, IGHVII-22-1, IGLV1-47, IGLV6-57, IGSF11, IGSF9, IK, IKZF4, IKZF5, IL10RA, IL10RB, IL12A-AS1, IL12B, IL15RA, IL1R1, IL1RN, IL34, IL5, IL5RA, ILF3, ILF3-DT, ILK, IMMP1L, IMMP2L, IMMT,
IMP3, IMP4, IMPA1, IMPDH2, INAFM1, ING2, ING2-DT, ING3, ING5, INKA1, INKA2, INKA2-AS1, INO80, INO80B, INO80B-WBP1, INO80C, INO80E, INPP4B, INPP5B, INTS1, INTS10, INTS12, INTS13, INTS14, INTS15,
INTS2, INTS3, INTS5, INTS6, INTS6-AS1, INTS8, INTS9, INTU, INVS, IP6K1, IP6K2, IPMK, IPO11, IPO13, IPO4, IPPK, IQCC, IQCH, IQCH-AS1, IQGAP1, IQGAP2, IQSEC1, IRAG1-AS1, IRAK1BP1, IRAK3,
IRAK4, IRF2, IRF2-DT, IRF2BPL, IRF7, IRGQ, IRS2, ISG20, ISOC1, ISOC2, IST1, ISX, ITFG2, ITFG2-AS1, ITGA3, ITGA5, ITGA7, ITGA9-AS1, ITGAE, ITGAV, ITGB1, ITGB1-DT, ITGB1BP1, ITGB2, ITGB3BP,
ITGB5, ITPRIPL2, ITSN1, IVD, JADE1, JAK2, JMJD1C, JMJD4, JMY, JOSD1, JPX, JRK, JUN, KANSL1L, KANSL2, KANSL3, KARS1, KASH5, KAT14, KAT2A, KAT5, KATNBL1, KATNIP, KAZN, KBTBD3,
KBTBD4, KBTBD6, KBTBD6-DT, KBTBD8, KCNAB2, KCNH1, KCNH5, KCNH6, KCNIP2, KCNJ6, KCNN2, KCTD10, KCTD15, KCTD18, KCTD2, KCTD3, KCTD5, KCTD9, KDF1, KDM1A, KDM1B, KDM3A, KDM3B, KDM4C, KDM4D,
KDM5A, KDM6A, KDM7A, KDM7A-DT, KDM8, KGD4, KHDC4, KHDRBS1, KHNYN, KIAA0232, KIAA0586, KIAA0753, KIAA1143, KIAA1191, KIAA1586, KIAA1671, KIAA1958, KIAA2013, KICS2, KIF11, KIF13A, KIF15, KIF16B, KIF18A, KIF1B,
KIF1C, KIF20A, KIF20B, KIF21A, KIF22, KIF27, KIF5B, KIFAP3, KIFBP, KIFC1, KIFC2, KIN, KIRREL3, KIZ, KLC1, KLC4, KLF13, KLHDC10, KLHDC3, KLHDC4, KLHL11, KLHL12, KLHL20, KLHL22, KLHL7,
KLHL9, KLK2, KLKP1, KLRG1, KLRG2, KMT2C, KMT2E, KMT5C, KNL1, KPNA1, KPNA5, KPNA6, KPNB1, KPNB1-DT, KPTN, KRAS, KRCC1, KRIT1, KRR1, KRT18P55, KRT8, KRTCAP2, KXD1, L2HGDH, L3MBTL2,
LACTB, LACTB2, LACTB2-AS1, LAMB3, LAMP1, LAMTOR1, LAMTOR3, LAMTOR5, LAMTOR5-AS1, LANCL1, LANCL2, LAPTM4A, LARP1, LARP1B, LARP4, LARP6, LARP7, LARS1, LARS2, LASP1, LATS1, LATS2, LBHD1, LCDR, LCMT1,
LCMT1-AS1, LDAF1, LDAH, LDHA, LDHB, LDHD, LEMD2, LEMD3, LEO1, LETM1, LETMD1, LFNG, LGALS1, LGALS8, LGALS8-AS1, LGI4, LGMN, LIAS, LIG4, LIMA1, LIMD1, LIMK2, LIMS1, LIN37, LIN52,
LIN54, LIN7C, LIN9, LINC00240, LINC00467, LINC00536, LINC00540, LINC00620, LINC00652, LINC00662, LINC00664, LINC00665, LINC00667, LINC00847, LINC00881, LINC00886, LINC00910, LINC00940, LINC01011, LINC01126, LINC01134, LINC01140, LINC01168, LINC01194, LINC01275,
LINC01348, LINC01409, LINC01426, LINC01431, LINC01465, LINC01547, LINC01549, LINC01562, LINC01569, LINC01686, LINC01703, LINC01739, LINC01844, LINC01864, LINC01944, LINC01964, LINC01968, LINC01978, LINC01990, LINC02029, LINC02122, LINC02175, LINC02226, LINC02248, LINC02288,
LINC02304, LINC02408, LINC02458, LINC02482, LINC02684, LINC02777, LINC02851, LINC02901, LINC02944, LINC02980, LINC02985, LINC02987, LINC03007, LINC03008, LINC03009, LINC03011, LINC03065, LINC03100, LINC03143, LINC03146, LINS1, LIPA, LIPT2, LIPT2-AS1, LLPH,
LLPH-DT, LMBR1, LMBRD1, LMBRD2, LMF2, LMNTD1, LMTK2, LNC-LBCS, LNCATV, LNCOC1, LNP1, LNPEP, LOC100130612, LOC100131496, LOC100271832, LOC100288637, LOC100289230, LOC100419318, LOC100507250, LOC100887072, LOC100996437, LOC100996660, LOC101926907, LOC101927687, LOC101927702,
LOC101928053, LOC101928295, LOC101929408, LOC101929538, LOC101929566, LOC101929609, LOC102724087, LOC102724434, LOC105370024, LOC105370921, LOC105371240, LOC105372295, LOC105372480, LOC105374655, LOC122526780, LOC124900193, LOC124900275, LOC124900339, LOC124900430, LOC124900452, LOC124901355, LOC124901405, LOC124901582, LOC124902769, LOC124903031,
LOC124904039, LOC124904048, LOC124904154, LOC124904695, LOC124905134, LOC124907725, LOC127814295, LOC390332, LOC442427, LOC645967, LOC646012, LONP1, LONP2, LOX, LPCAT4, LPIN3, LRATD1, LRCH3, LRFN2, LRFN4, LRIF1, LRIG1, LRIG2-DT, LRIG3, LRIG3-DT,
LRP10, LRP12, LRP2BP, LRP3, LRP4-AS1, LRP6, LRPPRC, LRR1, LRRC1, LRRC27, LRRC37A3, LRRC37A5P, LRRC37A6P, LRRC40, LRRC42, LRRC46, LRRC47, LRRC49, LRRC57, LRRC58, LRRC59, LRRC8B, LRRC8C, LRRC8D, LRRD1,
LRRFIP1, LRRFIP2, LRSAM1, LSG1, LSM10, LSM11, LSM14B, LSM2, LSM5, LSM7, LSM8, LTA4H, LTAP1, LTBR, LTN1, LTO1, LTV1, LUC7L2, LUZP2, LXN, LY6G5C, LYAR, LYPLA1, LYPLAL1, LYRM2,
LYRM4, LYRM7, LYRM9, LYSMD1, LZIC, M6PR, MACIR, MACROD2, MAD1L1, MAD2L1, MAD2L1BP, MADCAM1, MAF1, MAGOH, MAGOH-DT, MAGOHB, MAIP1, MAK16, MALAT1, MALT1, MAML2, MAML3, MAN1A1, MAN1A2, MAN1B1,
MAN1B1-DT, MAN2A2, MAN2C1, MANSC1, MAP1A, MAP1LC3B, MAP2K2, MAP2K4, MAP2K5, MAP2K5-DT, MAP2K7, MAP3K1, MAP3K12, MAP3K13, MAP3K14, MAP3K6, MAP3K7CL, MAP4K1, MAP4K5, MAPK1, MAPK10, MAPK1IP1L, MAPK6, MAPK6-DT, MAPK7,
MAPK8IP3, MAPKAP1, MAPKAPK5, MAPKAPK5-AS1, MAPKBP1, MAPRE2, MAPT, MARCHF5, MARCHF6, MARCHF6-DT, MARCHF8, MARF1, MARK4, MARS1, MARS2, MARVELD1, MARVELD2, MAST1, MAST2, MAT2A, MATCAP2, MATR3, MAX, MAZ, MB,
MBD1, MBD2, MBD3, MBD3L1, MBD4, MBD5, MBIP, MBL1P, MBLAC2, MBNL1-AS1, MBTD1, MBTPS1, MC1R, MCAT, MCC, MCCC1, MCEE, MCM2, MCM4, MCM8-AS1, MCMBP, MCMDC2, MCOLN1, MCRIP2, MCU,
MDC1, MDH1B, MDH2, MDM2, MDN1, MDP1, ME1, ME3, MEA1, MECR, MED1, MED10, MED11, MED12L, MED13, MED15, MED17, MED18, MED21, MED23, MED27, MED28, MED28-DT, MED31, MED4,
MED6, MED9, MEF2C, MEIS1, MEMO1, MEN1, MEPCE, MERTK, MESD, MET, METAP1, METAP1D, METAP2, METTL1, METTL15, METTL18, METTL21A, METTL25, METTL2A, METTL2B, METTL3, METTL4, METTL5, METTL8, METTL9,
MFAP1, MFAP3, MFF, MFF-DT, MFN1, MFN2, MFSD1, MFSD11, MFSD8, MGAT4A, MGME1, MGRN1, MGST3, MIB2, MICAL3, MICOS10, MICOS10-DT, MICOS13, MICU1, MICU2, MIER1, MIGA1, MIGA2, MIMS1, MINCR,
MINDY1, MINDY2, MINDY2-DT, MINDY3, MINPP1, MIP, MIPEP, MIPEPP3, MIR100HG, MIR1289-1, MIR1302-3, MIR141, MIR153-1, MIR1538, MIR181A2HG, MIR191, MIR1915, MIR1915HG, MIR200C, MIR200CHG, MIR22HG, MIR3143, MIR3178, MIR3180-5, MIR3181,
MIR3189, MIR320A, MIR3678, MIR375, MIR3912, MIR3913-1, MIR4458HG, MIR4512, MIR4515, MIR4519, MIR4521, MIR4522, MIR4530, MIR4654, MIR4674, MIR4716, MIR4727, MIR4733, MIR4757, MIR5087, MIR5089, MIR5091, MIR5093, MIR5188, MIR548AL,
MIR5681A, MIR5695, MIR5696, MIR5707, MIR5708, MIR5787, MIR589, MIR6068, MIR6781, MIR6819, MIR6853, MIR7-3, MIR7-3HG, MIR762HG, MIR8059, MIRLET7I, MIS12, MIS18A, MIS18BP1, MITD1, MIX23, MKKS, MKLN1, MKNK1, MKRN1,
MKRN2, MKRN3, MKS1, MLEC, MLF1, MLF1-DT, MLF2, MLH1, MLH3, MMACHC, MMADHC, MMP7, MMUT, MNAT1, MNS1, MNT, MOB1A, MOB4, MOCS2, MOCS2-DT, MOK, MORC2, MORC3, MORN1, MORN4,
MPC1, MPC2, MPDZ, MPHOSPH10, MPHOSPH8, MPHOSPH9, MPI, MPLKIP, MPP3, MPRIP, MPZL2, MRFAP1L1, MRFAP1L2, MRM1, MRM3, MRO, MRPL1, MRPL10, MRPL11, MRPL12, MRPL13, MRPL15, MRPL16, MRPL17, MRPL19,
MRPL2, MRPL20, MRPL21, MRPL22, MRPL24, MRPL27, MRPL3, MRPL30, MRPL34, MRPL35, MRPL36, MRPL37, MRPL38, MRPL39, MRPL4, MRPL40, MRPL41, MRPL42, MRPL44, MRPL45, MRPL46, MRPL47, MRPL48, MRPL49, MRPL50,
MRPL53, MRPL54, MRPL55, MRPL57, MRPL58, MRPL9, MRPS10, MRPS11, MRPS12, MRPS14, MRPS15, MRPS16, MRPS17, MRPS18B, MRPS18C, MRPS21, MRPS22, MRPS23, MRPS24, MRPS25, MRPS27, MRPS28, MRPS31, MRPS31P5, MRPS33,
MRPS34, MRPS35, MRPS6, MRRF, MRS2, MRTO4, MSL2, MSL3P1, MSRB2, MST1, MT-CO1, MT-CYB, MT-ND1, MT-ND2, MT-ND4, MT-ND5, MT-ND6, MT-RNR1, MT-RNR2, MT-TA, MT-TC, MT-TE, MT-TF, MT-TH, MT-TI,
MT-TL1, MT-TL2, MT-TM, MT-TN, MT-TP, MT-TQ, MT-TS2, MT-TT, MT-TV, MT-TW, MT-TY, MT2A, MTARC2, MTBP, MTCH1, MTCH2, MTCL2, MTCO3P12, MTCP1, MTERF1, MTERF4, MTF2, MTFR1, MTFR1L, MTFR2,
MTG1, MTG2, MTHFD1, MTHFD1L, MTHFD2L, MTHFR, MTHFS, MTHFSD, MTIF2, MTLN, MTMR14, MTMR2, MTMR9, MTNAP1, MTND5P11, MTOR, MTPAP, MTPN, MTR, MTRES1, MTREX, MTRF1, MTRFR, MTRR, MTSS1,
MTTP, MUL1, MUTYH, MVB12A, MVD, MXD1, MXI1, MYADM, MYBBP1A, MYBL1, MYCBP, MYCBP2, MYH10, MYH9, MYL12A, MYL5, MYL6B, MYNN, MYO18A, MYO3A, MYO6, MYO9A, MYO9B, MYORG, MYPOP,
MZF1, MZT1, MZT2B, N4BP2L2, NAA15, NAA16, NAA20, NAA38, NAA50, NAB2, NACA, NACA4P, NADK2, NAE1, NAF1, NAGK, NAGPA, NALT1, NAMPT, NAMPT-AS1, NANS, NAP1L1, NAP1L4, NAPA, NAPB,
NAPEPLD, NAPG, NARS1, NARS2, NAT10, NAV3, NAXD, NBEAL2, NBN, NBPF1, NBPF3, NCAPD3, NCAPH2, NCBP1, NCBP2, NCBP2AS2, NCBP3, NCEH1, NCK1, NCK1-DT, NCKAP1, NCOA1, NCOA2, NCOA4, NCOA5,
NCSTN, NDC1, NDC80, NDE1, NDEL1, NDOR1, NDST2, NDUFA10, NDUFA12, NDUFA13, NDUFA2, NDUFA3, NDUFA5, NDUFA6, NDUFA6-DT, NDUFA7, NDUFA9, NDUFAB1, NDUFAF1, NDUFAF3, NDUFAF5, NDUFAF6, NDUFB1, NDUFB10, NDUFB3,
NDUFB4, NDUFB5, NDUFB6, NDUFB7, NDUFB8, NDUFB9, NDUFC1, NDUFC2, NDUFC2-KCTD14, NDUFS1, NDUFS3, NDUFS4, NDUFS5, NDUFS6, NDUFS7, NDUFV1, NDUFV1-DT, NDUFV2, NDUFV2-AS1, NDUFV3, NEAT1, NECAP1, NECAP2, NECTIN2, NECTIN4,
NEDD4L, NEDD9, NEIL2, NEK4, NEK7, NELFA, NELFB, NEMP1, NET1, NEURL2, NEURL4, NEXN, NF1, NF2, NFAT5, NFATC2, NFATC3, NFATC4, NFE2L2, NFIA, NFIB, NFIX, NFKB2, NFKBIA, NFKBIB,
NFKBIL1, NFU1, NFX1, NFXL1, NFYA, NFYC, NGDN, NGLY1, NGRN, NHP2, NICN1, NIF3L1, NIFK-AS1, NIM1K, NIP7, NIPAL3, NIPBL, NIPSNAP2, NKAP, NKAPP1, NKIRAS1, NKIRAS2, NKTR, NLGN1, NMD3,
NME1, NME1-NME2, NME5, NME7, NMNAT1, NMRAL1, NMRK1, NMT1, NMT2, NOA1, NOB1, NOC3L, NOC4L, NOD1, NOL11, NOL12, NOL7, NOL8, NOL9, NOLC1, NOM1, NOP10, NOP14, NOP16, NOP2,
NOP58, NOP9, NOPCHAP1, NORAD, NOS3, NOSIP, NOTCH1, NOXO1, NPAT, NPC1, NPHP1, NPLOC4, NPM1, NPRL2, NPRL3, NPTN, NQO2, NQO2-AS1, NR1D2, NR1H2, NR1H3, NR2C1, NR2E1, NR2F2, NR3C1,
NR3C2, NR4A3, NRAV, NRBF2, NRBP1, NRDC, NRF1, NRIP1, NRM, NRN1L, NSA2, NSFL1C, NSG2, NSL1, NSMCE1, NSMCE1-DT, NSMCE2, NSMCE3, NSRP1, NSUN3, NSUN4, NSUN5, NSUN6, NT5C3A, NT5DC1,
NTAN1, NTHL1, NUBPL, NUCB2, NUDCD1, NUDCD2, NUDCD3, NUDT16-DT, NUDT16L2P, NUDT17, NUDT19, NUDT3, NUDT5, NUDT9, NUF2, NUFIP1, NUFIP2, NUMA1, NUP107, NUP133, NUP153, NUP155, NUP160, NUP188, NUP205,
NUP214, NUP37, NUP42, NUP43, NUP54, NUP58, NUP85, NUP93, NUP93-DT, NUPR1, NUS1, NUTF2, NUTM1, NVL, NWD1, NXN, OARD1, OAS3, OASL, OAT, OAZ2, OAZ3, OCEL1, OCIAD1, OCLN,
ODAD1, ODAD3, ODAD4, ODC1, ODF2L, ODR4, OFD1, OGDH, OGFOD2, OGFOD3, OLA1, OLFM1, OMA1, OPA1, OPA3, OR51E2, OR9G1, ORAI1, ORC4, ORC5, ORMDL1, ORMDL3, OS9, OSBP2, OSBPL10,
OSBPL11, OSBPL1A, OSBPL7, OSBPL8, OSBPL9, OSCAR, OSER1, OSER1-DT, OSGEP, OSGEPL1, OSGEPL1-AS1, OSMR, OSR2, OST4, OSTF1, OSTM1, OTOA, OTUD1, OTUD3, OTUD6B, OTUD6B-AS1, OTULIN, OTULIN-DT, OVCA2, OVOL2,
OXA1L, OXA1L-DT, OXCT1, OXNAD1, OXSM, P3H1, P3H4, P4HA1, P4HA3-AS1, PA2G4, PAAF1, PABIR1, PABIR2, PABPC4, PABPC5, PACRG, PAFAH1B2, PAFAH2, PAGR1, PAICS, PAIP2, PAK1, PALB2, PALLD, PAM16,
PAN3, PANK3, PAPOLA, PAQR3, PAQR9, PAQR9-AS1, PARAIL, PARK7, PARL, PARM1, PARN, PARP1, PARP2, PARP3, PARP4, PARP6, PARP9, PARPBP, PATJ, PATL1, PATL1-DT, PATL2, PAWRP1, PAXBP1-AS1, PBK,
PBRM1, PBX1, PC, PCBD2, PCBP2, PCBP4, PCCA, PCCB, PCDH1, PCDHGC3, PCF11, PCGF1, PCGF3, PCID2, PCLAF, PCLO, PCM1, PCMT1, PCMTD1, PCNA, PCNX4, PCNX4-DT, PCSK1, PCYT1A, PDCD10,
PDCD11, PDCD2, PDCD2L, PDCD4, PDCD6, PDCD6IP, PDCD7, PDCL3, PDE11A, PDE3B, PDE4D, PDE6D, PDE7A, PDE8A, PDE9A, PDF, PDIA4, PDIA5, PDIA6, PDK2, PDLIM5, PDPR2P, PDRG1, PDS5A, PDS5B,
PDSS2, PDXDC1, PDXK, PDZD8, PEBP4, PECR, PELI1, PELP1, PELP1-DT, PER1, PES1, PET100, PET117, PEX1, PEX10, PEX11B, PEX11G, PEX12, PEX13, PEX14, PEX2, PEX3, PEX39, PEX6, PFAS,
PFDN1, PFDN5, PFKFB4, PFKM, PGAM1, PGAP1, PGBD2, PGBD4, PGD, PGK1, PGLS-DT, PGLYRP2, PGM1, PGM2, PGM2L1, PGM3, PGRMC2, PGS1, PHACTR4, PHAX, PHB1, PHB2, PHC1, PHC2, PHC3,
PHF1, PHF10, PHF12, PHF13, PHF14, PHF19, PHF20, PHF21A, PHF5A, PHF7, PHF8, PHGDH, PHKG1, PHOSPHO2, PHPT1, PHRF1, PHYH, PHYHIPL, PI4KA, PIAS1, PIAS4, PIBF1, PICALM, PIDD1, PIGA
